Gene list: hek
Species: Homo sapiens
Database: Harmonizome dataset GeneRIF Biological Term Annotations
Set type: biological term
Association: gene-biological term associations from literature-supported statements describing functions of genes
Measurement: association by literature curation

Genes (173):
ACVR1, ADAMTS17, ADAMTS5, ADAP1, ADD1, ADORA2B, AFG3L1P, AGTR1, AIRE, ALDOA, ANO1, ANXA2P2, APP, ARRB1, ARRB2, ASIC1, ATP5MK, ATXN3, B3GALT5, B3GALT5-AS1, BACE2, BACH1, BCL2L11, BICDL1, C2CD2,
CACNA1G, CALM1, CBR3, CD14, CDK6, CFAP74, CFTR, CHRM3, CLDN14, CLSTN1, COL18A1-AS1, COPS6, CTSL, CXCL8, CYRIB, DRD1, DRD2, ECRG4, EPCIP, EWSR1, EZR, FGF1, FTCD, FTH1, FTL,
GCLC, GCLM, GHSR, GIMAP5, GNAQ, GPBAR1, GPI, GRIK1, GRK2, GRM5, H2BC12L, HEPACAM, HERPUD1, HMOX1, HTRA3, IFNGR1, IFRD1, IPO5, IQGAP1, ITGA5, ITGAM, ITGB1, ITGB2, ITPR2, KCNE1,
KCNH2, KCNH7, KCNJ2, KCNJ6, KCNQ1, KIAA1549, KISS1R, KRTAP11-1, KRTAP13-2, KRTAP13-4, KRTAP19-5, LINC00315, LINC00319, LINC00479, LMNA, LRRC3, LRRC8D, LUM, MAFG, MAPT, ME1, MIR302A, MLLT11, MRAP, MSN,
MTOR, MX1, MX2, MXRA8, NFKB1, NFKBIA, NOXO1, NPRL3, NQO2, NUP153, P2RX3, PAXBP1, PCP4, PDZK1, PEDS1, PHLDA2, PPP1CB, PPP1R12A, PPP4C, PRKAR1A, PRMT3, PRMT5, PSAP, PTBP1, RDX,
RELL1, RELL2, RELT, RHBDD3, RPAP3, RWDD2B, SCN4A, SCN5A, SDC3, SEMA3E, SLC19A1, SLC22A7, SLC25A10, SLC26A3, SLC26A5, SLC48A1, SLC7A11, SLC9A1, SLC9A9, SLX4IP, SMARCA4, SQSTM1, SRC, SSC4D, ST8SIA2,
STAT6, SYNJ2, TEX19, TFE3, TFF1, TGM1, TGM2, TGM3, TKT, TLR2, TMEM86B, TNF, TNFAIP2, TNFRSF1A, TRIM56, TSHR, TSPEAR, TTC23, UBASH3A, USP48, VTRNA1-1, VTRNA1-2, ZNF3
